negative regulation of corticotropin-releasing hormone receptor activity (GO:1900011)
Homo sapiens, miEAA, GO Annotations indirect mature

microRNAs (1):
hsa-miR-16-5p
